# root caries

Organism: Rattus norvegicus
Source: Rat Genome Database disease ontology annotations
Evidence codes: ISO sequence orthology

Dental caries involving the tooth root, cementum, or cervical area of the tooth.

Genes annotated directly (1):
- Alb (albumin): susceptibility, ISO PMID:17959907

Identifier: DOID:14089
Synonyms: cementum caries; Cervical Caries; Cervical Cary; dental caries of root surface
Parent terms: is a dental caries
